Organism: Caenorhabditis elegans
Source: Gene Ontology annotations
Aspect: biological process
Evidence codes: IGI genetic interaction; IMP mutant phenotype

Genes annotated directly (10):
- calf-1 (CAlcium channel Localization Factor): involved in, IMP PMID:19718034
- egl-19 (Voltage-dependent L-type calcium channel subunit alpha): involved in, IGI with unc-2 PMID:17986337
- inx-19 (Innexin-19): involved in, IMP PMID:17512411
- mig-21 (Abnormal cell migration protein 21): involved in, IGI with unc-40 PMID:22074987; IMP PMID:22074987
- nsy-1 (Mitogen-activated protein kinase kinase kinase nsy-1;mitogen-activated protein kinase kinase kinase): involved in, IGI with sek-1 (occurs in AWC) PMID:11751572; IMP (occurs in AWC) PMID:11751572
- nsy-4 (Clc-like protein): involved in, IMP PMID:16880124
- nsy-7 (Transcription factor nsy-7): involved in, IMP PMID:19204119
- rig-6 (Contactin rig-6): involved in, IMP PMID:23123963
- sek-1 (Dual specificity mitogen-activated protein kinase kinase sek-1): involved in, IGI with nsy-1 (occurs in AWC) PMID:11751572; IMP (occurs in AWC) PMID:11751572
- unc-40 (Netrin receptor unc-40): involved in, IGI with mig-21 PMID:22074987; IMP PMID:22074987

GO term: determination of left/right asymmetry in nervous system
The establishment of the nervous system with respect to the left and right halves.
Identifier: GO:0035545
Parent terms: is a determination of left/right symmetry; part of nervous system development
